Gene list: germ cell nucleus
Species: Homo sapiens
Database: Harmonizome dataset GO Cellular Component Annotations 2015
Description: The nucleus of a germ cell, a reproductive cell in multicellular organisms. (Gene Ontology, GO_0043073)
Link: http://amigo.geneontology.org/amigo/term/GO:0043073
Set type: cellular component

Genes (22):
ACTL7A ACTRT3 AURKA BLM H1-8 H2AX HSPA2 KIF6 LHX8 MARCKS MLH1 MLH3 NCAPD3 REC8 RPA1 SYCP1 TCFL5 TERF2 TNP1 TNP2 TOPBP1 TRIP13
